SG231
Homo sapiens, Harmonizome dataset DepMap CRISPR Gene Dependency

Intrahepatic Cholangiocarcinoma cell line (Cancer Dependency Map)

Link: https://depmap.org/portal/cell_line/ACH-001857
Set type: cell line
Association: gene-cell line associations by sensitivity of cell line to gene knockdown
Measurement: relative cell proliferation

Genes (669):
TRHR, SAV1, MAGEE1, XDH, ARRDC3, PPP3R2, KCTD19, ASB4, SLC23A3, MYH7, KCNN3, LAMA1, CSMD3, SLC5A8, PKIB, TOPORS, CAMK4, SYP, USP13, SBF1, HEATR9, OR5M8, FAM170A, NAALADL2, CLRN2,
CNMD, C16orf46, MYH3, ITPRIP, GALNT16, NUDT5, CHRNA7, TPTE2, SLC25A17, FAM216A, ZNF77, MYOM2, UGT1A5, SLC4A9, PSPN, CHST12, CFP, FBXO38, GPR150, CCDC80, CXCL12, RAB15, OR4K5, LAMB4, SDR42E1,
ARMS2, DUOXA1, SHISA2, CT47B1, SYT1, NF2, AKAP12, P2RX2, FOXN2, CACNG1, USP40, RGS17, SLC47A2, TMEM200C, PARP10, RNF39, WDR38, DYNLT3, MAP3K3, IRX6, CR2, TMEM229B, CDKN2D, PNPO, NPTX2,
TAGLN, BTG1, OSBPL7, CES3, B3GAT2, OR6F1, CAV3, YIPF2, GALNT7, TRIM36, POF1B, DPF1, KAZN, SYT11, ANKRD35, SHROOM2, SLIT2, TM4SF20, MAGEC2, TUBB4A, MIEF2, CD1D, EIF4EBP3, IL31, RXFP2,
MAP7D3, TMEM72, ST14, SPATA24, DPP10, E2F8, LMTK2, MAPK7, TRPT1, DUOXA2, SLC35A5, IDH3B, ZKSCAN2, RFPL1, FMNL2, FLOT1, UBOX5, PITX3, KRTAP15-1, SGSH, PPP1R14C, RIN1, SAMD9L, PRPSAP2, ARFGEF3,
FTMT, PPFIA2, CCDC17, HNF1A, OR5H14, GASK1B, RIT2, TRMT10B, STPG2, UGT1A10, RASSF6, RALGAPB, KCNJ1, PEMT, PHF1, ARMH4, CEP70, FLACC1, MMP3, FOXD2, IMPA1, CYP3A4, NDUFAF5, EPB41, ZNF576,
FAM53A, CNTRL, PADI2, FXYD7, EVA1B, FAM131C, NIPSNAP2, LRRC56, PORCN, PRAF2, ENO3, ASIC5, TPD52L2, EFCAB6, SLC9A5, EPHA4, OSM, AMOTL2, SNX5, SFXN3, TTLL12, PIN4, B3GNT7, GALNT2, TGFBR3L,
GOLT1A, WRAP73, DST, POPDC2, EPN2, HK3, OR5B17, TCEANC2, SFXN4, PTGDR, RBBP8NL, SHPRH, STARD4, UBL4B, FBXO30, SHARPIN, TMEM37, AGXT2, TNFRSF8, LRRTM4, DGKQ, SEPTIN12, PAX9, L3MBTL2, MATK,
CUX1, OR2H2, NECAB2, B3GNT9, IL36G, FSD2, FOSL2, ZNF283, JCAD, ANTKMT, ADGRG7, CNOT8, RCCD1, OLFML1, SKAP1, SMIM2, RAB26, WWC2, PDGFB, PNPLA2, AGER, GFRA3, CALM2, ZNF444, FOXS1,
ABCA9, PTGFRN, SLC25A4, UCK2, NME3, REC8, ZNF829, DUSP5, SLC17A9, C6orf15, GAPDHS, BAIAP2L1, OCLN, HES3, SLC6A17, GLDN, HSPB9, LRRC73, MMP13, ANKRD12, ADGRF5, LRRC24, NCKIPSD, DPYS, LRRC10,
TOR4A, OR2J2, AIDA, B9D2, CBY1, DTD2, CADM4, SUSD4, HDDC3, OR5M11, IDH2, ADGRE1, OR14A16, CCDC85B, GABRA4, STK36, MOGAT2, RIF1, DNAI3, RNF43, SUMO1, P2RX3, IFT70A, TMEM201, IZUMO3,
TMPRSS13, CFAP92, SLC2A6, FUCA2, RABEPK, ANKRD39, PRTG, SLC44A3, IL17RE, SFTPC, SLC47A1, MS4A1, CA3, PCDHA1, PEX11A, NUSAP1, IL17A, SHCBP1, EPCAM, ITGA9, CGN, VWA2, CHRNG, PET100, HAGH,
ZKSCAN1, LDB2, ICA1L, NTRK3, GAS2, PCDHA4, RFTN1, ITPKB, GPR17, THYN1, PRODH2, THRSP, BCL2L10, MAG, PRDM5, RNASE1, NMUR2, ESR1, RASSF5, CSAD, OR1L1, TSPO2, RNF7, OR2M5, GNB4,
SLC38A10, MATN1, GP6, MFSD6, GRID1, CEP89, KRTAP8-1, MACIR, TNFAIP6, GPSM2, CLIP4, MECR, PLEKHG2, CHRAC1, SCAF8, WFIKKN2, RDH13, CLSTN2, ZNF227, DNAJB9, GLS, TLR4, ENTR1, MYO9A, ZNF208,
CCS, PROB1, NXN, CFAP263, LHFPL2, ZNF70, RHPN1, NTN3, PRPS1, OR2B6, CCN4, PRDM12, THEMIS2, RHBDF2, SMOX, TSHZ2, C1orf74, AP1M1, SLC26A11, PTPRO, NEK8, BCAS4, NOX1, GRAMD4, HFE,
DMRTA2, C8G, ZFP42, GNB5, ANAPC13, GSAP, IWS1, TNFAIP1, SOCS4, KRT2, GPR108, CCL17, FAM91A1, WDR90, NCOA6, OPN5, XCR1, MAGEB3, ARRDC4, AFAP1L1, ANKRD30A, CREG2, KIF21A, DHRS1, NLRP1,
SIM2, CEP152, AAK1, AGFG2, OXER1, DFFA, CRISP1, ARL6IP6, MORN1, ZFP57, GPBP1, CAPRIN2, MFF, CLCN6, MAP9, CCDC85A, ALOX15, ASPHD2, H2BC18, FANCD2, IP6K3, MAP6D1, LZTFL1, PPP1R18, IP6K2,
DERL3, GMIP, ALLC, ZNF594, RRBP1, C2orf80, CD300LG, SNORC, C1QTNF5, ZDHHC11, NR2E1, EIF5AL1, C2CD2, ATP6V1E2, PCSK9, SMCR8, C11orf65, SLC36A2, FHOD3, KRT24, ZNF224, SSX2IP, ARL5A, RRAS, FBN1,
TENT5D, APOBEC3H, LPCAT2, TSPO, RALGAPA1, PPM1N, ARHGEF16, ECEL1, IRF6, MAMDC2, PPP1R37, ENDOD1, CCDC74A, CUL9, PLCXD2, GK2, TNFRSF14, ACSM6, ADGRE5, STARD8, TNXB, CUEDC1, UBXN6, ITPR1, C3orf70,
COL15A1, CALR, ZNF185, TARBP1, SLC17A7, CST9L, OR2V1, ARF6, RTN4IP1, DTHD1, GNL1, KIRREL3, LVRN, PGPEP1L, LDHD, ARID5A, OR5I1, ALG10, SREK1IP1, OBSL1, STX11, DEFB112, GLYR1, EDEM2, G0S2,
DTX3L, SMCO4, ZNF205, POLR2M, ZNF580, MLXIPL, TPGS1, LRRC31, TRAPPC6B, TBC1D15, ASB18, MYOF, LXN, ASPM, ZNF621, ZNF653, POLG2, OR5K1, PLPPR4, WSB2, TGM5, SYT16, P2RY2, STAT6, OTOL1,
IL17RA, NUDT15, YWHAQ, MROH7, NMRK2, MAF, JOSD1, C2orf78, RAB11FIP3, PLEKHG5, NUMB, PCDHGA5, FKRP, LAX1, TSHB, MT1HL1, MYO16, NCAN, TPH2, CIDEB, NHS, TAC4, WFDC13, COL22A1, LEFTY1,
MLIP, RNF222, OR2B2, CCDC77, SCAF11, CHODL, ANKRD11, BTBD9, SCARB1, LAPTM4B, RNASEH1, TRAF4, UBE3D, FPR1, GAS7, ACTRT2, SDC3, PTGES, GPR171, KRTAP13-3, B9D1, KDM4B, BAG6, GPRC5A, MAP4K4,
SP5, DNAH7, ZFP69, NUDT17, LATS2, CALCRL, GAREM2, PRKAB2, FOXRED1, STARD9, SLC35D2, C1QA, TREML1, LRFN5, CNKSR3, CDC34, RASIP1, GSTA1, KPRP, ITK, ZNF20, ACTL7A, SPIC, COL13A1, TMEM26,
DPPA5, CYP2C19, TIPE1, CPT1C, ZC3H11D, F12, MN1, TDRD5, EPC1, TICAM2, DNPEP, ARHGAP31, SPACA7, LRRD1, UXS1, NRG3, GGTLC1, PRG2, MAST1, TRAPPC12, ACSM4, CCL5, NKX2-1, RPUSD1, PRR22,
BHLHA9, XAGE5, PPARD, GADD45GIP1, TEX14, SLC29A2, SLC35G3, SDHAF2, LTK, KLF12, GDE1, FKTN, PUSL1, AREG, ATF6B, PHF7, IPCEF1, LRSAM1, PPID, DMAC1, TRIR, ZSCAN25, TRIM35, ALKBH3, GATB,
RNF224, TRIM61, ETV2, CD151, MRPS18C, RAB5B, CCL3, DMKN, DET1, IER5L, CDH5, NDUFAF4, GTPBP1, NPVF, PRICKLE2, HTR2A, CNOT6L, ERP27, ZNF140
